# GO0032314 regulation of rac gtpase activity

Organism: Mus musculus
Source: miEAA, miRWalk GO mature

microRNAs (13):
mmu-miR-34b-5p, mmu-mir-100, mmu-miR-7b-5p, mmu-miR-15a-5p, mmu-miR-181a-5p, mmu-miR-324-3p, mmu-miR-149-5p, mmu-miR-223-3p, mmu-miR-24-3p, mmu-let-7b-5p, mmu-miR-30e-5p, mmu-miR-340-5p, mmu-miR-9-5p
